Gene list: PMC3245719__F1
Species: Homo sapiens
Database: Harmonizome dataset PFOCR Pathway Figure Associations 2023
Description: Bioenergetic regulation of cellular physiology and gene expression (Pathway Figure Optical Character Recognition, )
Study: PMC3245719
Link: https://pfocr.wikipathways.org/figures/PMC3245719__F1.html
Set type: pathway

Genes (8):
- AUH (AU RNA binding methylglutaconyl-CoA hydratase)
- BAX (BCL2 associated X, apoptosis regulator)
- GPX1 (glutathione peroxidase 1)
- MCAT (malonyl-CoA-acyl carrier protein transacylase)
- NRF1 (nuclear respiratory factor 1)
- PI3 (peptidase inhibitor 3)
- PTEN (phosphatase and tensin homolog)
- SIRT1 (sirtuin 1)
